adenosine deaminase activity
Pseudomonas aeruginosa PAO1, Gene Ontology annotations

Catalysis of the reaction: adenosine + H2O = inosine + NH4+.

Identifier: GO:0004000
Synonyms: adenosine deaminase reaction
Parent terms: is a hydrolase activity, acting on carbon-nitrogen (but not peptide) bonds, in cyclic amidines; is a deaminase activity
Child terms with annotated genes: tRNA-specific adenosine deaminase activity (1)
Aspect: molecular function
Evidence codes: IBA biological aspect of ancestor; IDA direct assay; ISS sequence or structural similarity

Genes annotated directly (3):
- PA1469 (hypothetical protein): enables, IBA
- PA3170 (N-ethylammeline chlorohydrolase): enables, IDA PMID:23050701
- PA4543 (hypothetical protein): enables, ISS; IBA

Further genes annotated to more specific terms (1):
PA3767
